microRNA set: integrin alpha3-beta1 complex (GO:0034667)
Species: Mus musculus
Database: miEAA, GO Annotations indirect mature

microRNAs (4):
- mmu-miR-362-5p
- mmu-miR-223-3p
- mmu-miR-124-3p
- mmu-miR-26a-5p
